Organism: Arabidopsis thaliana
Source: miEAA, miRBase Pubmed precursor

microRNAs (24):
ath-MIR171b, ath-MIR171c, ath-MIR319c, ath-MIR393a, ath-MIR393b, ath-MIR397a, ath-MIR397b, ath-MIR398a, ath-MIR398b, ath-MIR398c, ath-MIR399b, ath-MIR399c, ath-MIR399f, ath-MIR400, ath-MIR401, ath-MIR402, ath-MIR403, ath-MIR404, ath-MIR405a, ath-MIR405b, ath-MIR405d, ath-MIR406, ath-MIR407, ath-MIR408

microRNA set: 15258262
